# Stomach_Kim03_57genes_UpRegulated

Organism: Homo sapiens
Source: GeneSigDB
Tissue: Stomach
Study organism: Human
Platform: Custom cDNA Array
Source paper: PMID 14678982, Table31

Table 3. Up-regulated genesa a Up-regulated genes detected by the pairwise analysis of all tumors. The overlapping of genes in the pooling analysis or the subgroup-specific expression is summarized in the right column. Each number in the right column represents ranking of the gene in the group.

Genes (53):
- PPIB (peptidylprolyl isomerase B)
- CDC42SE2 (CDC42 small effector 2)
- METTL13 (methyltransferase 13, eEF1A N-terminus and K55)
- TSPAN9 (tetraspanin 9)
- S100A10 (S100 calcium binding protein A10)
- SPG21 (SPG21 abhydrolase domain containing, maspardin)
- APPL2 (adaptor protein, phosphotyrosine interacting with PH domain and leucine zipper 2)
- EFTUD2 (elongation factor Tu GTP binding domain containing 2)
- CTSB (cathepsin B)
- PHAX (phosphorylated adaptor for RNA export)
- PES1 (pescadillo ribosomal biogenesis factor 1)
- ANXA2 (annexin A2)
- RPL21 (ribosomal protein L21)
- GID8 (GID complex subunit 8 homolog)
- CACYBP (calcyclin binding protein)
- YWHAZ (tyrosine 3-monooxygenase/tryptophan 5-monooxygenase activation protein zeta)
- NOP16 (NOP16 nucleolar protein)
- ST3GAL1 (ST3 beta-galactoside alpha-2,3-sialyltransferase 1)
- HMMR (hyaluronan mediated motility receptor)
- GORASP1 (golgi reassembly stacking protein 1)
- TGFB1 (transforming growth factor beta 1)
- PBX2 (PBX homeobox 2)
- PUF60 (poly(U) binding splicing factor 60)
- CAPN15 (calpain 15)
- MYO1B (myosin IB)
- GPX3 (glutathione peroxidase 3)
- AGTPBP1 (ATP/GTP binding carboxypeptidase 1)
- DDX55 (DEAD-box helicase 55)
- BAP1 (BRCA1 associated deubiquitinase 1)
- IDH2 (isocitrate dehydrogenase (NADP(+)) 2)
- PPP4C (protein phosphatase 4 catalytic subunit)
- ILF3 (interleukin enhancer binding factor 3)
- MDK (midkine)
- TIMP1 (TIMP metallopeptidase inhibitor 1)
- CKS2 (CDC28 protein kinase regulatory subunit 2)
- NAA38 (N-alpha-acetyltransferase 38, NatC auxiliary subunit)
- SERPINH1 (serpin family H member 1)
- DLGAP4 (DLG associated protein 4)
- CDK1 (cyclin dependent kinase 1)
- TCF7 (transcription factor 7)
- BRD8 (bromodomain containing 8)
- TMEM14C (transmembrane protein 14C)
- RUVBL2 (RuvB like AAA ATPase 2)
- PTPN12 (protein tyrosine phosphatase non-receptor type 12)
- MANBA (mannosidase beta)
- HSD3B7 (hydroxy-delta-5-steroid dehydrogenase, 3 beta- and steroid delta-isomerase 7)
- SNRPG (small nuclear ribonucleoprotein polypeptide G)
- LPGAT1 (lysophosphatidylglycerol acyltransferase 1)
- EXOC5 (exocyst complex component 5)
- STEAP1 (STEAP family member 1)
- NMT2 (N-myristoyltransferase 2)
- HMGB2 (high mobility group box 2)
- IL4R (interleukin 4 receptor)
